GO term: poly(C) RNA binding
Species: Mus musculus
Database: Gene Ontology annotations
Description: Binding to a sequence of cytosine residues in an RNA molecule.
Identifier: GO:0017130
Synonyms: poly(rC) binding
Parent terms: is a poly-pyrimidine tract binding
Aspect: molecular function
Evidence codes: IEA electronic annotation; ISO sequence orthology; ISS sequence or structural similarity

Genes annotated directly (1):
- Hnrnpu (heterogeneous nuclear ribonucleoprotein U): enables, ISS; IEA; ISO

Shown not to apply (1):
- Pabpc4 (poly(A) binding protein, cytoplasmic 4): enables, ISO
